Neurodevelopmental abnormality
Homo sapiens, DisGeNET, all sources

UMLS: C4022737
Class: Pathologic Function

Score 0.1 to 0.3 (7):
- ADK (adenosine kinase)
- DYNC1H1 (dynein cytoplasmic 1 heavy chain 1)
- GNB1 (G protein subunit beta 1)
- HK1 (hexokinase 1)
- TCF20 (transcription factor 20)
- KDM5C (lysine demethylase 5C)
- CACNA1G (calcium voltage-gated channel subunit alpha1 G)
